Organism: Homo sapiens
Source: DSigDB
Evidence: ChEMBL activity

Targets (5):
- CYP1A2 (cytochrome P450 family 1 subfamily A member 2)
- CYP2C9 (cytochrome P450 family 2 subfamily C member 9)
- PTGS1 (prostaglandin-endoperoxide synthase 1)
- CYP3A4 (cytochrome P450 family 3 subfamily A member 4)
- CYP2D6 (cytochrome P450 family 2 subfamily D member 6 (gene/pseudogene))

Compound: aspirin
